ZSCAN30 (zinc finger and SCAN domain containing 30)
Homo sapiens, ChEA3 tissue library, fibroblast

Content: genes co-expressed with the factor in samples of this tissue

Co-expressed genes (300):
ATP10B, FSIP2, TMEM182, PCDHA4, HTN1, EYS, RP11-153M7.3, REXO1L1P, CFAP69, INTU, C4BPB, FAM228B, UNC80, FRK, TMEM212, ADAMTSL3, CCDC125, ZNF471, TIGD1, NOPCHAP1, MYLK3, PARP15, B4GALNT2, ATP9B, ZC3H11D,
TPH2, REL, PGM5P2, GADL1, ODF2L, AL023806.1, L2HGDH, SLFN12L, SULT1B1, WDPCP, KIAA1328, ASB3, HERC2P5, RP11-307A17.2, XKR9, KCNB1, HERC2P8, KYNU, KPNA5, OPHN1, STARD8, FAM241A, ANKRD36BP2, KLRD1, CYSLTR1,
BLOC1S6, AKR1B15, MIPOL1, TBC1D8B, MYORG, SFT2D2, RP11-536C10.3, CCDC122, ORC4, GLIPR1L2, COL28A1, ADAM32, PDE6A, EPPIN, ARHGAP15, TMEM45A, HLA-DQA1, TCAF2, STK33, LDHAL6CP, ERVW-1, ASTN2, IYD, MORC4, GNRHR2,
TRAPPC3L, NEDD4, CFAP54, FTO, IGFL4, AC008072.1, HELB, ACOT11, CCDC144A, SERPINA10, CLN5, CHP2, GYG2P1, RDH16, FAM221A, LINC02898, SPATA6L, CYP46A1, LRIG2, HTRA4, ETF1P2, EPB41L4A, PDE12, MBD5, IKZF3,
HAPSTR1, GSG1, RPAP2, MAB21L3, SCART1, ACSM2A, C4orf36, CFLAR, TTC7B, FCRL5, DNTTIP2, MANSC1, WHAMMP2, MCF2L2, DPY19L2P2, FBXO15, CYP3A5, OR4A14P, ANKLE1, POU2AF1, RP5-1000K24.2, CYB5R4, SPTLC3, TBC1D32, RP11-9J18.1,
ZNF793, USP49, FAM47E, ZNF670-ZNF695, AP002962.1, MTRFR, RPS6KA5, CEP95, SMAD2, RP11-10O17.1, RICTOR, EFHC1, RP11-484L7.2, PRRG4, KIR3DX1, ZNF445, SLC14A2, ZNF506, VPS13B, ADGRG2, NAIP, NTRK3, ZNF280D, ZNF562, CHD2,
ZNF519, TOGARAM2, AC073333.1, WHAMMP3, CCDC144BP, UGT2A1, CTCFL, KLHL33, HERC2P9, AC017081.1, AC017081.3, MED9, AC004813.1, CEACAM22P, C2orf81, POTEC, PPIP5K2, METTL21A, ASPA, WDR72, RP11-308D16.2, RP11-646I6.3, INO80C, GPATCH2L, HLA-L,
ZNF169, XRCC2, MYO9A, RPS6KL1, CRYBB2P1, KLF8, ZDHHC15, AGO3, TECRL, RNF125, CAPS2, TSLIG3C, PRLHR, CCDC30, NIBAN3, CNKSR3, FAM227A, LRRTM4, ZNF814, C15orf40, SACK1F, CFAP221, TNFRSF9, RP11-74M13.4, TMC2,
CFAP107, ABCA13, SPINK9, VMP1, BAZ2B, RP11-526A4.1, SZT2, DCDC1, ZNF674, RNF115, CFAP97D1, CLK4, NLRP12, SPN, GOLGA2P5, MGAT4C, ZNF587, CECR7, KLF2P4, RP1-274L7.4, RASEF, FRYL, ZNF37BP, SLCO1A2, TCF23,
CDH8, NXNL2, SPDYE16, DDHD1, SRD5A1, MPV17L, CR1, DST, ZBTB37, ARID1B, SLC60A2, ZKSCAN3, HDAC9, SIDT1, NSUN4, LILRB4, CA5A, POU6F2, KMT2C, EPC1, CACNB4, SRGAP1, RP11-402K9.1, AL590235.1, NKTR,
PRR19, TCTN1, GK5, ATXN2, DGKB, TRIM52, DNAAF1, TEX35, ABI2, STARD9, DNM1P51, HELZ, RRN3P1, RP11-583F2.1, NCMAP, MDM4, ZNF621, SLC30A8, CCDC142, SHPRH, MS4A4E, RP11-437B10.1, UGT8, SLC22A25, SLC13A5,
KANSL1, DYNAP, OPRD1, RP11-504P24.3, TNRC6B, NFAT5, ONECUT3, FBXL2, FNTA, WTIP, CCDC169, MYO1F, N4BP2L2, PIK3C3, CD163, ZBTB25, ZNF451, CTD-2311M21.2, DIP2C-AS1, RP11-226E21.4, ATP1B2, TIAL1, CATSPERB, MTO1, REDIC1
